Organism: Homo sapiens
Source: miEAA, NPInter mature

microRNAs (6):
hsa-miR-27b-3p, hsa-miR-224-5p, hsa-miR-5590-3p, hsa-miR-185-3p, hsa-miR-4306, hsa-miR-142-3p

microRNA set: NONHSAG001713
